# PI5P Regulates TP53 Acetylation

Organism: Rattus norvegicus
Source: Reactome, Enrichment Map gene sets
Note: members projected from human orthologs

Genes (9):
Pip4k2a Tp53 Pin1 Ing2 Pip4k2b Pip4p1 Pip4k2c Map2k6 Ep300

Identifier: R-RNO-6811555.1
